Organism: Homo sapiens
Source: ChEA3 tissue library, muscle
Content: genes co-expressed with the factor in samples of this tissue

Co-expressed genes (300):
GSTM2, TMEM182, MAPRE3, PPP2R3B, TSPAN33, HSPB2, SCRN3, OAZ2, BLCAP, DNM1P34, NUDT9, CAV3, ASB4, TLR5, MYL11, ACADSB, GOLGA6L10, IVD, TSPAN7, CHDH, TPM2, SPRYD7, CHRNB1, HSPB2-C11orf52, SRPK3,
SGCB, PNPLA4, PCMT1, AKTIP, RXRG, KLHDC2, FAM124B, C12orf42, COBL, COPS5, RBM24, DUSP28, COQ6, PPP3R2, ANKRD20A19P, ST8SIA5, RBFOX1, SMDT1, TBC1D3P2, FKBP3, ANAPC16, POLR3GL, UQCC1, PPP3CB, ABCA17P,
COX11, STAC3, PASD1, UBE2B, ZFAND6, CMBL, SIRT2, C1orf167, GABRR1, PTGR2, CASP9, FRMPD1, ZNF603P, RWDD4, ADI1, CAP2, HIF1AN, RAB40B, DTWD2, GRSF1, PRUNE1, IL22RA2, TM6SF1, PTGES3L, GADL1,
NGRN, LRRC38, NEURL2, ECHS1, GOLGA6A, CAVIN4, KLHL32, CYB5R1, MRO, SLAIN2, NGLY1, CNBD2, POPDC3, NIPSNAP3B, RP11-326L17.1, TMCC2, TNNI1, UCP2, TEAD4, EPDR1, OCIAD1, IL17A, PRKRA, TMEM233, SDHC,
SYPL1, MLF1, MYORG, RP11-325E14.2, TMOD1, QDPR, UBE2D1, TAL2, DDO, COA8, C22orf39, SELENOW, ACADL, DUSP22, PNMT, MAP6D1, IL15, PRKACA, RAPGEF1, REEP1, FITM1, SYNGR2, CACNG6, PAK1, RBM38,
BAG1, AFAP1L1, ETFB, PRKAB2, CACNG1, LSMEM1, CNGA1, ASB8, CEBPZOS, L2HGDH, TSTD1, GIMAP1, FBXO48, ADPRH, DMAC2L, NDRG2, MED9, HADH, WWP1P1, COPS4, NKAIN2, PON3, BIN1, BTBD1, CLYBL,
SBDS, FAM110D, NDUFA5, ARX, FZD9, GPR61, SLC22A8, SLC2A5, PHAF1, AF186192.5, PLAAT1, FOXO4, ZNHIT3, NARF, VGLL2, SPATA24, SUOX, GOLGA8S, OPN5, SPATA31D1, ENPP4, SMIM19, PM20D2, CIART, CBLN4,
BHLHE41, PPDPFL, LRRC66, GSTM4, MTARC2, HIBCH, ZNRF1, PPID, SUCLA2, LIN7B, LBX1, HJV, WDR59, DDIT4L, CBFA2T3, TEF, SGCG, TMEM108, ULK3, PHYH, CACNB1, QTMAN, ETFRF1, CTD-2195M15.1, LTAP1,
PRDX6, ACAD8, HOXA4, ATP5MC2, INPP5K, SNAPIN, PTP4A3, DCAF4L1, PEX11A, ZNF853, COX5A, RP11-14J7.7, SPATA31D3, ALDH4A1, SPATA31E2P, TSPAN3, HDAC11, SPATA31A1, FBXL17, TIMM21, APOBEC2, GTF3A, RBM18, USP17L6P, ELOC,
TTC9, FAM78B, FAM47E-STBD1, AVPR2, UQCC6, SYPL2, PXMP4, RIIAD1, ACYP2, MRPS5, STAU2, SNRNP35, RP11-211N8.6, ZFRP1, MTFR1L, SPDYE3, TMEM121B, RP11-536C10.12, MRPS33, SIRT5, PLGRKT, SLC29A1, OR8H1, PRSS56, TDRD5,
CERS1, RCSD1, COQ7, TLK1P1, C1QTNF9, ATP8B5P, POLB, C11orf71, RPH3AL, RAB5B, CACNA1E, TNNC2, UGT3A1, DNAJB6, UBE2G2, PPP1R1A, ZCWPW2, TCEA3, SSPN, RSAD1, SRRD, SPRYD4, MEMO1, SDHD, FRS3,
ATP13A4, SLC22A24, LGI4, LYRM9, MYO5BP3, SLC25A30, ACADM, NECAB3, TRPM1, PLPBP, CCR6, AC009299.4, C15orf61, EIF4E3, GKAP1, CIAO3, CARNS1, FXR1, DUX4L19, RP11-497J7.4, SPATA31D2P, GPR12, VDAC3, DCUN1D2, MEF2C

Transcription factor: ZNF534 (zinc finger protein 534)
